achondroplasia
Homo sapiens, GenCC gene-disease validity submissions

Identifier: MONDO:0007037

Genes (1):
- FGFR3 (fibroblast growth factor receptor 3): definitive (autosomal dominant, Ambry Genetics); definitive (autosomal dominant, ClinGen) PMID:7758520 PMID:7913883; strong (autosomal dominant, Genomics England PanelApp); strong (autosomal dominant, Labcorp Genetics (formerly Invitae)) PMID:7847369 PMID:7913883; 3 more
